Organism: Danio rerio
Source: Alliance of Genome Resources disease annotations
Evidence codes: IEA electronic annotation

Associated genes (2):
- ganabb (glucosidase II alpha subunit b): implicated via orthology, IEA based on GANAB (Hsa)
- ganaba (glucosidase II alpha subunit a): implicated via orthology, IEA based on GANAB (Hsa)

Disease: polycystic kidney disease 3
A autosomal dominant polycystic kidney disease that has material basis in autosomal dominant inheritance of mutation in the GANAB gene on chromosome 11q12.3.
Identifier: DOID:0110860
Synonyms: adult polycystic kidney disease, type 3; adult polycystic kidney disease, type III; APKD3; PKD3; polycystic kidney disease 3 with or without polycystic liver disease
Parent terms: is a autosomal dominant polycystic kidney disease
